Organism: Homo sapiens
Source: miEAA, GO Annotations indirect mature

microRNAs (120):
- hsa-miR-6876-5p
- hsa-miR-512-5p
- hsa-miR-6735-5p
- hsa-miR-5695
- hsa-miR-4284
- hsa-miR-19b-3p
- hsa-miR-3616-3p
- hsa-miR-6736-3p
- hsa-miR-149-5p
- hsa-miR-518d-5p
- hsa-miR-515-5p
- hsa-miR-518e-5p
- hsa-miR-520c-5p
- hsa-miR-3152-5p
- hsa-miR-4421
- hsa-miR-5582-3p
- hsa-miR-7108-3p
- hsa-miR-6791-3p
- hsa-miR-155-5p
- hsa-miR-335-5p
- hsa-miR-6748-3p
- hsa-miR-7152-5p
- hsa-miR-523-5p
- hsa-miR-3120-3p
- hsa-miR-4774-3p
- hsa-miR-4684-5p
- hsa-miR-6769a-3p
- hsa-miR-199a-3p
- hsa-miR-6834-5p
- hsa-miR-6856-3p
- hsa-miR-218-5p
- hsa-miR-363-3p
- hsa-miR-4755-3p
- hsa-miR-3685
- hsa-miR-24-3p
- hsa-miR-3675-3p
- hsa-miR-760
- hsa-miR-6892-3p
- hsa-miR-519c-5p
- hsa-miR-222-3p
- hsa-miR-660-3p
- hsa-miR-548g-5p
- hsa-miR-522-5p
- hsa-miR-3143
- hsa-miR-6839-5p
- hsa-miR-548aw
- hsa-miR-6779-3p
- hsa-miR-142-3p
- hsa-miR-6879-5p
- hsa-miR-92b-3p
- hsa-miR-4326
- hsa-miR-3613-3p
- hsa-miR-92a-3p
- hsa-miR-578
- hsa-miR-4436b-3p
- hsa-miR-581
- hsa-miR-129-1-3p
- hsa-miR-378j
- hsa-miR-4721
- hsa-miR-5706
- hsa-miR-193a-3p
- hsa-miR-4782-5p
- hsa-let-7b-5p
- hsa-miR-548x-5p
- hsa-miR-6836-3p
- hsa-miR-4749-3p
- hsa-miR-6734-5p
- hsa-miR-8076
- hsa-miR-5699-3p
- hsa-miR-1226-5p
- hsa-miR-199b-5p
- hsa-miR-27b-3p
- hsa-miR-519d-5p
- hsa-miR-526a-5p
- hsa-miR-8066
- hsa-miR-30c-5p
- hsa-miR-183-5p
- hsa-miR-6778-3p
- hsa-miR-885-3p
- hsa-miR-6829-3p
- hsa-miR-548f-5p
- hsa-miR-7843-5p
- hsa-miR-4448
- hsa-miR-34a-5p
- hsa-miR-1468-3p
- hsa-miR-25-3p
- hsa-miR-518c-5p
- hsa-miR-32-5p
- hsa-miR-3918
- hsa-miR-8063
- hsa-miR-519e-5p
- hsa-miR-518f-5p
- hsa-miR-222-5p
- hsa-miR-154-5p
- hsa-miR-19a-3p
- hsa-miR-4777-5p
- hsa-miR-548aj-5p
- hsa-miR-26b-5p
- hsa-miR-4668-3p
- hsa-miR-7-5p
- hsa-miR-367-3p
- hsa-miR-124-3p
- hsa-miR-1290
- hsa-miR-3167
- hsa-miR-3127-5p
- hsa-miR-199a-5p
- hsa-miR-4803
- hsa-miR-4476
- hsa-miR-4632-5p
- hsa-miR-4761-3p
- hsa-miR-18a-5p
- hsa-miR-3611
- hsa-miR-27a-3p
- hsa-miR-1914-5p
- hsa-miR-519b-5p
- hsa-miR-519a-5p
- hsa-miR-137-3p
- hsa-miR-302c-5p
- hsa-miR-3162-3p
- hsa-miR-876-5p

microRNA set: regulation of centrosome cycle (GO:0046605)
